microRNA set: pentose-phosphate shunt (GO:0006098)
Species: Rattus norvegicus
Database: miEAA, GO Annotations indirect mature

microRNAs (1):
rno-miR-1-3p
